FTC238
Homo sapiens, Harmonizome dataset CCLE Cell Line Gene Expression Profiles

Set type: cell line
Association: gene-cell line associations by differential expression of gene across cell lines
Measurement: gene expression by microarray

High expression (198):
PRPS1L1, ACTL6A, CHMP5, FGF13, TMPRSS15, DCAF13, CIP2A, THAP5, DENR, MKRN7P, MORF4L2, RPL5, ANKRD13C, LINC00317, HSF2BP, CCER1, LINC01561, MAGEB6, C1orf174, SEMG2, LOC100506271, HUS1B, DAOA, TTC28-AS1, KCNJ12,
POLR3F, SMU1, TTF2, KCNJ14, UBA2, NDFIP1, CDX4, FUBP3, PRKAG2, LRRC40, PRPS1, SLC25A32, LINC00313, ZACN, UBLCP1, DPYD, PLEKHA3, MAGEC2, PLAA, CMPK1, PPIL4, PDHA2, CLCA3P, DMRT1, GARIN1B,
ZNF706, GPR37L1, RHEB, TSPEAR-AS2, B3GALNT1, CFAP58, EIF4E, MARCHF1, SELENOF, CEP57L1, ESF1, GTF2F2, CACNG7, SDHAF3, TBCCD1, SPTLC3, SCML1, SORCS2, HPRT1, RNF11, GABRA3, SEC24D, CCDC152, SLC66A1LP, RTL9,
CFAP107, ZNF385D, CHRDL1, RTL3, PACRGL, GPR180, SRSF9, AIRIM, BCHE, RP2, KCNA10, CCT6A, RTCA, ABHD5, TDRG1, SERPINA7, KLHL10, DPH3P1, SOFU1, ADGRL4, MAP7D3, OR4N4, KIR2DL3, TMEM38B, TMA16,
PCDHGB6, RPL27A, SUGT1P1, KPNA2, AKAP12, FAM91A1, RAP1A, SH2D6, LOC100506107, NDUFA5, PRDM12, RAB28, MAD2L1, SSBP1, C3orf80, HAS1, HNRNPD, ATP1A2, CMA1, YIPF5, ARFGAP3, STMP1, TSPYL1, ETF1, C7orf57,
WFDC3, INSYN2A, CCDC117, PRB3, LARS1, CFAP53, ADAMTSL3, SHISAL1, SRP9, TMEM69, LRPAP1, MRFAP1, MAGEC1, RPGR, GARIN4, MAGI1-IT1, TMEM230, ZBED11, LOC100507403, ISCA1, POMP, MED30, GOT1L1, LOC100131655, TMEM65,
PET117, GLIS1, SLC9A6, IQCF6, USP43, ABCE1, LOC100506098, LOC643923, NCKAP1, FGF1, C7orf33, ENPP7, AOC2, PDPN, KLK3, TTC23L, LOC642852, ASAP1, KRTAP13-1, DGKI, HS3ST3A1, DHRS7C, LOC100507599, LINC00304, CMSS1,
NXF5, BAALC, CFAP100, UFM1, PZP, PEX3, SNORD8, FANCD2OS, FETUB, MAGEA11, LYRM2, NAT8, SPC25, TEX35, TRAV20, TPK1, FPGT, PGK1, SPATA12, CD68, ATP5PF, WDR38, SNORA74A

Low expression (335):
DLST, JMJD8, PWWP2B, PRKY, TAMALIN, DDX41, CEP57, RUFY1, ALDH16A1, TRIM41, ZNF552, SLC38A10, HIGD2A, ZNHIT2, COX7A1, ZNF646, RACK1, CYB5R1, RNF141, ARVCF, SPTLC2, ZNF346, ZSCAN10, MAPK3, SLC49A3,
TLE5, NOA1, SPG11, INPP5J, LGI2, DDX56, PHETA1, MSH6, CAPN6, BBC3, CLTC, NACC1, GPR108, SIRT7, DCDC2B, ABCC12, RMND5B, EXOC1, TRIM11, MAPKAPK5, STPG3, IGFALS, TWF2, B2M, CRYGA,
GGT7, SACK1B, TMEM151A, PYDC1, OR10C1, RAB24, MAML1, FAM193B, NFKB2, KLHDC4, ATXN2L, TCF25, ABCD1, KRTAP3-3, TSC2, ZNF362, COQ9, GGA3, KCTD2, MRPL38, PSKH1, ZFP62, ABCC10, DNMT3A, LOC100507537,
SETD5, LOC100506374, FCSK, FAF2, OTUB1, SUPT20H, KRTAP2-2, RAD9A, NT5C, VPS29, LDB1, ARHGEF19, N4BP1, CYP11B2, PGS1, FKBP8, LOC100507520, LINC00226, NBPF3, DCUN1D4, ASPSCR1, RALGDS, ARFGAP2, NXF1, H2BC17,
PRMT2IP, LOC338963, FRMD8P1, CLK4, SSC4D, TYMSOS, CLN3, PHYKPL, PRR7, KCNQ1OT1, FUS, MARK2, ERP29, ZNF384, TMEM165, RELA, ITPK1-AS1, SYMPK, RASAL3, MPV17, LVRN, DHX57, SLC3A2, LMAN2, COPZ1,
SPATA46, HNRNPAB, SPO11, NDUFV1, ACSF3, DBNL, RHOT2, SNX17, PRRC2A, TMEM119, LOC100505710, SERPINA3, ADRA1B, EHMT2, BBS1, PYCR2, ITFG2, SIGLEC1, DNAJC4, STX6, NOXA1, SCYL3, AQP5, GPS1, ATF7IP,
LOC100505782, UTP3, LINC01023, SMARCD2, RFNG, BRAT1, OTX1, PIP4P1, ANKRD17, PRKX, MTG2, DCTN1, KCNQ2, OXA1L, EML3, RAB1B, SDAD1, OXLD1, GHDC, RPUSD1, TRIM52, LOC653160, AARS1, C1orf35, MISP,
DRC3, BRSK1, ELMOD3, PAXX, NFKBIL1, VPS11, AASDH, RECQL5, SAP30BP, DPF2, RNPEP, E2F4, CYP4F2, SNX1, PPP1CA, FAAP100, PNKP, KRT25, CNIH2, GATM, ZFP90, IGHMBP2, IST1, DDIT3, VSTM2L,
CRMP1, SFT2D3, ING1, XRCC1, HEY2, COX8A, ARRDC1, MVD, POLM, CDK5RAP3, RNF44, POF1B, IL22RA2, ZFYVE27, NAAA, ARF1, BRD2, PI16, BMP3, SRP68, RBPMS2, CHTF8, TRIM25, FBXL19, C2orf42,
ORAI1, MLST8, LUC7L, GMPR2, H2BC5, AVP, SPSB3, SCN11A, TMEM219, C1QTNF3, POLR2B, BTNL3, CAPN10, UTS2B, BAIAP2L2, ARAP1, PITPNM1, FIP1L1, C20orf204, GREM2, CBX4, DNAL4, CCNT1, NVL, GAL3ST2,
GRSF1, MELTF-AS1, MFSD11, EXOC3L4, ECI1, HOPX, CLK3, LOC100506530, FAM89B, NME3, PRKG1, LINC03040, GRK6, PTRH2, TNFRSF13B, GP6, PLCD4, TBCK, PRELID1, BBLN, UBALD2, DECR2, MMP25, ABCD4, GANAB,
VPREB3, FBP1, HSD11B2, CYP21A2, LOC100289495, CTF1, DNAJC27, IL20, RASGEF1B, KATNIP, FCRL2, HEXD, H3C3, TIFAB, NAPSA, STX10, CLEC16A, PTPN9, CPT1C, CENPC, PREB, CTDSP1, ADH1B, LOC574538, SHMT2,
SREBF2, DDX42, BMP8B, ARX, ANGPTL3, RAB5B, GSG1, IYD, GNPTG, DSCR4, MTMR14, CSNK1D, CNPY3, KDM4A, SARDH, KLRA1P, TRAF7, ZNF195, MPG, ZNF428, FHIT, SOX21, ACHE, CANX, NIPAL2,
USP4, KAT5, COX4I1, USO1, SLC17A1, SIMC1, PRR14, UBTF, CACNA1C, TBC1D10B
